Disease: Bardet-Biedl syndrome 11
Species: Homo sapiens
Database: Alliance of Genome Resources disease annotations
Description: A Bardet-Biedl syndrome that has material basis in mutation in the TRIM32 gene on chromosome 9q33.
Identifier: DOID:0110133
Synonyms: BBS11
Parent terms: is a Bardet-Biedl syndrome
Evidence codes: IAGP association of genotype and phenotype

Associated genes (1):
- TRIM32 (tripartite motif containing 32): implicated, IAGP
